Organism: Mus musculus
Source: miEAA, miRWalk GO mature

microRNAs (20):
- mmu-let-7b-5p
- mmu-miR-136-5p
- mmu-miR-149-5p
- mmu-miR-17-5p
- mmu-miR-181a-5p
- mmu-miR-190a-5p
- mmu-miR-19b-3p
- mmu-miR-223-3p
- mmu-miR-24-3p
- mmu-miR-26a-5p
- mmu-miR-297a-5p
- mmu-miR-30e-5p
- mmu-miR-324-3p
- mmu-miR-340-5p
- mmu-miR-34b-5p
- mmu-miR-362-5p
- mmu-miR-425-5p
- mmu-miR-541-5p
- mmu-miR-758-3p
- mmu-miR-9-5p

microRNA set: GO0034109 homotypic cell cell adhesion
